Organism: Homo sapiens
Source: Enrichr library ChEA 2022
Set type: target genes near binding peaks of a transcription factor in ChIP experiments
Resource: https://maayanlab.cloud/chea3/

Genes (1631):
AAAS, AARS2, ABCB10, ABCB11, ABCC1, ABCC3, ABCD1, ABCG4, ABHD13, ABHD8, ABL1, ABO, ACAP3, ACBD3, ACBD5, ACBD6, ACE, ACKR5, ACOT8, ACOX1, ACSF2, ACTG1, ACTR3C, ACVR2B, ACVRL1,
ACY3, ADAM29, ADAMTS14, ADAMTSL4, ADAMTSL5, ADAR, ADAT1, ADD3, ADK, ADNP, ADO, ADORA3, AFG2B, AGBL3, AGK, AGPAT1, AGPAT3, AGPAT5, AGRN, AGTRAP, AHCTF1, AHCYL2, AIF1L, AIFM3, AIP,
AKAP8, AKIRIN1, AKR1D1, AKR7L, AKTIP, ALDOA, ALG11, AMBRA1, AMPD3, ANGPT1, ANGPTL2, ANKHD1, ANKLE2, ANKRD10, ANKRD11, ANKRD12, ANKRD55, ANKS6, ANKZF1, ANO10, ANO8, ANP32B, ANP32E, ANXA7, AP2S1,
AP3M1, APBA2, APC2, APOC1, APPL1, AQP10, AQP3, AQP6, ARAP1, ARCN1, ARF3, ARFGAP2, ARHGAP12, ARHGAP18, ARHGAP21, ARHGEF19, ARHGEF2, ARID1A, ARID2, ARID3B, ARIH1, ARL4A, ARL6IP4, ARL8B, ARMC5,
ARNT, ARPC5L, ARRDC2, ARVCF, ASAH2, ASAP3, ASCC1, ASCL3, ASF1A, ASF1B, ASPM, ASPSCR1, ASS1, ASXL1, ATF1, ATF3, ATP1B1, ATP1B3, ATP2A2, ATP2A3, ATP6AP1, ATP6V1E1, ATP6V1E2, ATXN1, ATXN2L,
ATXN7L3, AUH, AVPR2, AXL, B2M, B3GALT2, B3GNT6, B4GALNT4, B4GALT1, B4GALT3, BACH1, BAHD1, BAIAP2, BARHL1, BAZ1A, BAZ1B, BAZ2A, BBS7, BCAT1, BCL10, BCL2L11, BCL3, BCL6, BCL7B, BCL9L,
BCR, BHLHE40, BIN3, BLVRB, BMF, BMPR1A, BNIP3L, BRD9, BRMS1L, BRWD1, BSG, BTBD1, BTBD18, BTG2, BUB1B, CA8, CALD1, CANX, CAP1, CAPG, CASC3, CASP9, CBFA2T3, CBFB, CBLL1,
CBR1, CBS, CCDC116, CCDC27, CCDC33, CCDC57, CCDC61, CCDC81, CCDC88B, CCDC92, CCM2, CCND2, CCPG1, CCR7, CCRL2, CD164, CD300LF, CD52, CD55, CD63, CD84, CD99, CDC14B, CDC27, CDC42BPA,
CDC42BPG, CDC42EP1, CDC42EP2, CDC45, CDCA7, CDCP1, CDH1, CDHR1, CDK13, CDK17, CDKN1A, CDKN1B, CDKN1C, CEACAM18, CEBPE, CELF1, CELF2, CELSR2, CENPT, CEP192, CEPT1, CES3, CFD, CFLAR, CGGBP1,
CHD3, CHD4, CHD6, CHMP4B, CHMP6, CHPT1, CHST14, CHST2, CHST3, CHST9, CHSY1, CISH, CIZ1, CKAP5, CLCF1, CLDN5, CLDN9, CLEC2L, CLK3, CLN8, CLPTM1, CLTCL1, CLUL1, CLYBL, CMBL,
CNN1, CNN2, CNOT12, CNOT4, CNOT8, CNPY3, COL13A1, COL18A1, COL1A1, COLEC12, COMMD3, COMMD7, COMMD8, COPS5, COPS7A, COQ4, COQ5, CORO2A, CPA2, CPA5, CPB2, CPEB2, CPSF4L, CPT1A, CRADD,
CRB2, CREB3, CREB3L2, CREB3L3, CREBZF, CRIP1, CRISP3, CRKL, CRYAA, CS, CSF1, CSNK1D, CSNK1G2, CSRNP1, CSTB, CTCF, CTDSP1, CTR9, CTSC, CTSZ, CTTN, CUL5, CUL7, CUL9, CYP11A1,
CYP26A1, CYP2R1, CYTH2, DAPK1, DAPK2, DAZAP1, DAZAP2, DBNDD2, DBP, DCLK3, DDI2, DDIT3, DDX21, DDX5, DDX50, DDX59, DECR1, DEK, DENND2A, DFFA, DGCR2, DGCR6L, DGCR8, DGKI, DHCR24,
DHCR7, DHDDS, DHH, DHRS12, DHRS3, DHRS9, DIP2A, DIRAS1, DIXDC1, DKC1, DLGAP5, DLL4, DMXL2, DNAJC11, DNAJC27, DNAJC7, DNAJC9, DNM1, DOCK9, DOT1L, DPEP2, DPP3, DPY19L3, DR1, DRC8,
DSC2, DSTYK, DUSP1, DUSP5, DVL2, DYNC1I2, DYRK1A, DYRK2, DYRK3, E2F2, E2F3, EBI3, ECH1, EED, EFHD2, EGFL7, EGFL8, EGR3, EHD1, EHD4, EIF2AK1, EIF2AK4, EIF2B3, EIF2B5, EIF2S3,
EIF4EBP1, EIF5, ELAVL3, ELF3, ELOVL5, ELOVL6, EMID1, EMILIN2, EML2, EMP3, ENDOD1, ENG, ENGASE, ENO1, EPAS1, EPB41, EPC1, EPHA2, EPM2AIP1, EPS15L1, ERCC1, ERN1, ESPN, ESYT1, ETF1,
ETS2, ETV5, EWSR1, EXOC4, EXPH5, EZH1, F11R, F2RL3, FADD, FADS3, FAHD1, FAM110A, FAM131A, FAM178B, FAM180A, FAM20B, FAM3B, FAM78A, FAM89B, FANCB, FANCL, FANK1, FBRS, FBXL13, FBXO33,
FBXO42, FBXO5, FCAMR, FCHO2, FCRLA, FCRLB, FDFT1, FEM1B, FFAR2, FGF11, FGFRL1, FHDC1, FHOD1, FIBCD1, FKBP3, FLNA, FLVCR1, FLYWCH2, FMNL1, FNBP1, FOXA1, FOXJ2, FOXK1, FOXK2, FOXL2,
FOXO3, FOXP4, FRG1, FRG2, FRG2C, FRRS1, FRYL, FSCN1, FTH1, FTL, FURIN, FUS, FYTTD1, FZD2, FZD4, GABARAPL2, GADD45A, GADD45B, GADD45G, GALNT6, GAR1, GARNL3, GAS2L1, GAS6, GATA1,
GCC2, GCLC, GCNT1, GDF11, GDF15, GDF2, GFER, GFOD2, GGA2, GGPS1, GGTLC2, GIP, GJA4, GLG1, GLRX, GLYAT, GMPS, GNAI3, GNAZ, GNB1L, GNG10, GOLGA4, GP1BB, GPBP1L1, GPC5,
GPC6, GPHA2, GPR21, GPR25, GPR32, GPR37L1, GPR84, GPRC5C, GPX4, GRB2, GRIK1, GRK6, GSC2, GSDMD, GSTO1, GTF2A2, GTF2H1, GTF3C2, GTPBP3, GUCA1B, HAPLN3, HBE1, HBG1, HDAC5, HDAC6,
HDC, HDGF, HDHD3, HEMGN, HERC1, HERC4, HERPUD1, HES1, HES4, HEXIM1, HEXIM2, HIGD1A, HIPK2, HIPK3, HIRA, HK1, HKDC1, HMG20B, HMGA1, HMGB1, HMGN1, HMGN2, HMOX1, HMX3, HNRNPA3,
HNRNPF, HNRNPH2, HNRNPK, HNRNPL, HNRNPR, HNRNPU, HOOK2, HOXB8, HOXB9, HOXC9, HPCA, HSD11B2, HSF4, HSF5, HSP90AA1, HSP90AB1, HSPA5, HSPB7, HTR5A, IAH1, ICAM4, ICAM5, ICOSLG, ID1, IDI1,
IDUA, IER2, IER5L, IFI6, IFNAR1, IFRD1, IFT140, IFT56, IGDCC4, IGF1, IGF2BP1, IGF2BP3, IGFL3, IGSF6, IL13, IL15RA, IL27RA, IL6ST, ILKAP, ING2, ING4, INMT, INO80, INPP5B, INSIG1,
INTS5, IPO13, IPO9, IQUB, IREB2, IRF1, IRF2BP2, IRX5, ISOC2, ISYNA1, ITGA2B, ITGA6, ITGAM, ITPKA, ITPR1, ITPRIP, ITPRIPL2, JARID2, JMJD1C, JRKL, JUN, JUNB, JUP, KANK2, KAT2B,
KATNA1, KATNAL1, KAZALD1, KBTBD2, KBTBD3, KCNC3, KCNN4, KCTD11, KDM1A, KDM1B, KDM4B, KDM6B, KDR, KIAA0040, KIAA1549, KIAA1958, KIF13B, KIF21A, KIF22, KIF2A, KIF5B, KIF9, KIFC3, KLF1, KLF10,
KLF14, KLF16, KLF9, KLHDC1, KLHDC2, KLHL20, KLHL21, KLHL22, KLHL23, KLHL24, KLHL28, KMO, KNCN, KPTN, KRABD3, KRAS, KREMEN2, KRT2, KRTAP10-6, KRTAP19-8, L1CAM, LAMA5, LAMC3, LAPTM4B, LAPTM5,
LBH, LBR, LCN2, LCP2, LDHA, LDLR, LDLRAP1, LEAP2, LEMD3, LGALS1, LGALS4, LGTN, LHX2, LIN28A, LIN28B, LIN9, LINS1, LMBR1L, LMO4, LPIN2, LRFN4, LRGUK, LRIG2, LRP10, LRP8,
LRRC14, LRRC34, LRRC47, LRRC61, LRRC8A, LRRC8C, LRRFIP2, LSM14A, LSM14B, LSM3, LTBP3, LTBP4, LUC7L3, LYL1, LYPD4, LYSMD3, LYZ, LZTR1, LZTS2, MACC1, MAD2L1BP, MAD2L2, MADD, MAG, MAGT1,
MAMDC2, MAN2A1, MAN2C1, MANEAL, MAP1LC3B, MAP2K2, MAP2K5, MAP3K11, MAP3K14, MAP3K8, MAPK1, MAPK8, MAPK8IP1, MAVS, MAZ, MBNL2, MBOAT4, MDK, MDM2, MECP2, MED12, MED15, MEF2D, MEFV, MEGF8,
MEPCE, METTL4, MEX3B, MFN2, MGA, MGAT3, MICALL2, MIDN, MIER1, MKNK2, MKRN2, MLLT11, MLLT6, MLXIP, MMP2, MND1, MNT, MNX1, MPDU1, MPP1, MPPE1, MRGPRE, MRGPRX1, MRPL12, MRPL28,
MRPL40, MRPL48, MRPS18A, MRPS23, MRPS30, MRPS33, MRRF, MS4A3, MSH3, MT2A, MTF2, MTHFD1L, MTHFR, MTIF3, MTMR10, MTX1, MUC4, MYADM, MYBL2, MYEOV, MYL12A, MYL12B, MYL5, MYL6B, MYLIP,
MYO1C, MYO3B, MYOM1, MZF1, N4BP2, NAA30, NAB2, NACA, NAPA, NAPG, NAPSA, NARF, NBEAL2, NBPF1, NCAPG2, NCBP1, NCDN, NCKAP1, NCLN, NCOA4, NCOR2, NDST1, NDUFS4, NDUFS7, NEK6,
NFATC2IP, NFATC3, NFE2, NFE2L2, NFIC, NFIX, NFX1, NHERF2, NIN, NINJ1, NIPA2, NKD2, NKPD1, NKTR, NLN, NME2, NME3, NMT1, NOS3, NOSTRIN, NOTUM, NOX5, NPAS4, NPHS1, NPL,
NPM1, NPRL3, NR2F6, NR4A3, NR5A1, NR6A1, NRTN, NT5C, NT5C1A, NTHL1, NTRK1, NUDT13, NUDT18, NUDT2, NUF2, NUMB, NUMBL, NUP133, NUP205, NUP214, NUP54, NUTF2, NXNL1, NXPH3, NYNRIN,
OAZ1, OAZ2, OCEL1, ODC1, ODF2, OIT3, OPN3, OR10C1, OR2C1, OR4K5, OR4N2, OR51V1, OR52H1, OR52K1, ORAI3, OSBPL1A, OSBPL5, OSGIN1, OSR2, OST4, OTUD5, OTUD7B, OXA1L, OXSR1, P2RX1,
P2RX6, P4HA1, P4HA2, P4HB, PAF1, PAFAH2, PAK4, PANX1, PAQR4, PAQR7, PARK7, PARN, PARP12, PARP16, PARP4, PARP6, PCBD1, PCID2, PCIF1, PCMT1, PCMTD1, PCNP, PCP4, PCTP, PDCD10,
PDCD6IP, PDCL, PDE3B, PDE4A, PDE4C, PDE4DIP, PDE7B, PDHX, PDIA4, PDIK1L, PDK1, PDK2, PDLIM7, PDXK, PER1, PEX10, PEX16, PEX26, PEX3, PFKP, PFN1, PGD, PGLYRP4, PGM2, PHF13,
PHF19, PHF21A, PHGDH, PHKB, PHTF1, PHYHD1, PI16, PI4KA, PICALM, PIGC, PIGV, PIK3C3, PIK3R3, PIM1, PIM3, PIP4K2A, PIP5K1B, PIR, PITPNC1, PITPNM1, PKN3, PKNOX1, PLB1, PLCD1, PLEC,
PLEK2, PLEKHA2, PLEKHG5, PLK3, PLXNA3, PLXNA4, PLXNB1, PMAIP1, PMF1, PNMA1, PNN, PNPLA8, PODXL, POLA1, POLD4, POLG, POLK, POLR1B, POLR2B, POLR2L, POM121L2, POU2F1, POU4F2, PPA1, PPARD,
PPIF, PPIL2, PPM1A, PPM1D, PPM1F, PPM1H, PPOX, PPP1CC, PPP1R10, PPP1R11, PPP1R12C, PPP1R14C, PPP1R14D, PPP1R15A, PPP1R9B, PPP2R5A, PPP2R5D, PPP3CB, PPP4R1, PRAME, PRCC, PRDM1, PRDX6, PREPL, PREX1,
PRF1, PRG4, PRH1, PRICKLE3, PRKAA1, PRKAB1, PRODH2, PRP4K, PRPF19, PRPF38B, PRPSAP1, PRR7, PRRT2, PRSS16, PRSS37, PRTFDC1, PSAP, PSMA3, PSMA5, PSMB11, PSMD14, PSMG1, PTAFR, PTBP1, PTCH1,
PTDSS2, PTGES, PTGES3, PTGS1, PTGS2, PTK2B, PTMS, PTP4A2, PTPN2, PTPN9, PTPRB, PTPRC, PTPRCAP, PTPRF, PTPRH, PTPRN2, PTTG1IP, PWP2, PYCR2, QSER1, QSOX2, RAB12, RAB14, RAB21, RAB31,
RAB33A, RAB36, RAB3A, RAB42, RAB5A, RAB6A, RAB8A, RAB8B, RABGAP1, RAC3, RAD21, RAD23A, RAD23B, RAD51C, RAD54B, RALB, RALBP1, RALGDS, RAN, RANBP1, RAP2B, RAPGEF4, RASA3, RASGRP2, RASIP1,
RB1CC1, RBBP5, RBBP8, RBM26, RBM34, RBM39, RBM4B, RBMS3, RBPJ, RCC2, RCN3, RCOR2, REEP6, RELA, RELL2, REPIN1, REST, REXO1, RFX1, RFX2, RGS12, RGS14, RGS16, RHOC, RHOT1,
RICTOR, RIMBP3C, RIOK3, RIPK1, RNASE9, RNASET2, RNF111, RNF138, RNF145, RNF168, RNF182, RNF19A, RNF19B, RNF20, RNF213, RNF24, RNF44, RNFT1, RNPEPL1, ROPN1L, ROR2, RPL28, RPL34, RPL36, RPLP0,
RPLP1, RPLP2, RPP25, RPRD2, RPS15A, RPS19, RPS23, RPS25, RPS27L, RPS8, RPS9, RPUSD2, RRM2, RRP1B, RSAD1, RSBN1, RSF1, RSPH1, RSPRY1, RSRC2, RTBDN, RTN2, RTN4R, RTP3, RUFY2,
RUNX1, RWDD1, RWDD2B, RXRA, RXRB, RYR1, S100A11, S100A2, S100PBP, SACK1A, SAE1, SAFB, SAR1A, SART1, SAT1, SCARF2, SCMH1, SCN2B, SCN5A, SCRT2, SCYL3, SDF2L1, SDR39U1, SEC11A, SEC13,
SECTM1, SEMA4C, SEMA6B, SEMA7A, SERBP1, SERINC5, SERPINB9, SERPIND1, SERTAD1, SET, SETD3, SETD4, SETX, SF3A2, SF3A3, SFT2D2, SH3BGR, SH3BGRL3, SHROOM1, SIAH1, SIGLEC12, SIGLEC9, SIGMAR1, SIK1, SIN3A,
SIPA1, SIRT1, SLAIN2, SLC16A3, SLC1A5, SLC20A1, SLC22A23, SLC25A1, SLC25A10, SLC25A18, SLC25A25, SLC25A33, SLC25A37, SLC25A42, SLC26A1, SLC27A4, SLC29A1, SLC29A3, SLC2A1, SLC30A2, SLC33A1, SLC35B4, SLC35D1, SLC35E1, SLC37A3,
SLC38A2, SLC38A5, SLC38A8, SLC39A1, SLC39A4, SLC4A1, SLC4A1AP, SLC5A3, SLC67A1, SLC6A8, SLC75A1, SLC7A4, SLC7A8, SLC9A1, SLC9A8, SMAD3, SMAD5, SMAD6, SMAD7, SMAP2, SMARCA2, SMARCA5, SMARCD2, SMCHD1, SMPD1,
SMPDL3B, SMYD2, SNAI1, SNAI3, SNAP29, SNAP47, SNAPC4, SND1, SNRK, SNX1, SNX22, SNX9, SOCS2, SOCS5, SON, SOX12, SP6, SPAG6, SPAST, SPATA1, SPC25, SPDEF, SPHK1, SPHK2, SPINT1,
SPINT2, SPN, SPOCK2, SPOP, SPRED2, SPTBN4, SREBF1, SRGN, SRP72, SS18, SSBP4, SSH1, SSRP1, ST3GAL2, ST3GAL4, ST6GAL1, ST6GALNAC1, ST6GALNAC2, ST6GALNAC6, STARD7, STARD8, STAT6, STAU1, STIL, STIM1,
STK17A, STMN1, STOML1, STRA6, STRBP, STX1A, STX2, STXBP1, STXBP5, SUSD1, SVEP1, SYDE2, SYF2, SYNC, SYNGAP1, SYNPO, SYTL1, SYVN1, TAB2, TAF3, TAF8, TAGLN2, TAL1, TAS1R3, TATDN3,
TBC1D2, TBC1D22A, TBC1D24, TBC1D2B, TBC1D5, TBK1, TBL1XR1, TBL2, TBL3, TBX1, TBXA2R, TBXAS1, TCF4, TCFL5, TCP11, TCP11L2, TCTN1, TET1, TFB2M, TFEB, TFF1, TFF3, TGFBR1, TGIF1, TGM1,
TGM7, THAP7, THAP8, THOC1, THOC2, THOC6, THRAP3, THUMPD1, TIGD5, TIMELESS, TINAGL1, TJP2, TK2, TLE2, TLE6, TM2D1, TM2D3, TMBIM1, TMCC2, TMCO6, TMED1, TMED3, TMEM120B, TMEM135, TMEM167B,
TMEM17, TMEM179B, TMEM200B, TMEM63B, TMEM69, TMEM72, TMEM87B, TMEM92, TMOD1, TMT1A, TNFRSF12A, TNFRSF1A, TNFRSF1B, TNIP1, TNNI2, TNNT1, TNRC18, TOMM34, TOMM6, TOP3B, TOR1AIP1, TOR2A, TOR3A, TP73, TPK1,
TPM1, TPM3, TPM4, TPR, TRABD, TRAF1, TRAF4, TRAF5, TRAK1, TRAM1, TRANK1, TRAPPC10, TRIB3, TRIM24, TRIM33, TRIM48, TRIM63, TRIM65, TRIM7, TRIM8, TRMT112, TRMT2A, TRMT5, TRNP1, TRPV2,
TSC22D1, TSEN54, TSLIG1, TSPAN15, TSPAN32, TSSK2, TTC19, TTC3, TTC32, TTC8, TUBA1B, TUBAL3, TUBB, TUBB1, TUBB2A, TUBB2B, TUBB3, TXLNA, TXN2, TXNDC11, TXNDC2, TXNDC5, TXNRD2, TYMS, U2AF2,
UBA6, UBAC1, UBASH3A, UBC, UBE2B, UBE2D2, UBE2F, UBE2G2, UBE2H, UBE2K, UBE2L3, UBE2L6, UBL4A, UBL4B, UBL7, UBN1, UBN2, UBR2, UBXN10, UCHL5, UCP3, UEVLD, UFSP1, UGCG, UGP2,
UNC45B, UNC5B, UPF1, UPF2, UPF3A, UPP1, UQCR11, UQCRHL, USP16, USP20, USP3, USP34, USP36, USP38, USP49, USP9X, USPL1, UXT, VAMP7, VANGL1, VAPA, VASP, VAT1, VCAN, VCL,
VDAC1, VEGFA, VGF, VILL, VIM, VPREB1, VPS25, VPS26A, VPS37A, VSIG1, VWA1, WASF2, WASL, WDR43, WDR59, WDR74, WDR88, WDR91, WEE1, WEE2, WIPI1, WRNIP1, WSCD2, WT1, WTAP,
XCR1, XKR3, XPR1, YDJC, YPEL1, YPEL2, YPEL4, ZBED5, ZBTB2, ZBTB25, ZBTB33, ZBTB34, ZBTB38, ZBTB4, ZBTB40, ZBTB48, ZBTB7B, ZBTB9, ZC3H3, ZC3H4, ZC3HAV1, ZC3HAV1L, ZCCHC17, ZCCHC24, ZCCHC9,
ZDHHC17, ZDHHC3, ZDHHC8, ZFAND5, ZFAND6, ZFP36L2, ZFPM2, ZHX1, ZKSCAN3, ZMPSTE24, ZMYM3, ZMYND11, ZNF189, ZNF212, ZNF23, ZNF239, ZNF250, ZNF251, ZNF267, ZNF280A, ZNF280B, ZNF282, ZNF296, ZNF319, ZNF385A,
ZNF428, ZNF445, ZNF446, ZNF48, ZNF485, ZNF496, ZNF521, ZNF558, ZNF564, ZNF576, ZNF580, ZNF595, ZNF621, ZNF641, ZNF646, ZNF683, ZNF692, ZNF718, ZNF74, ZNF750, ZNF768, ZNF77, ZNF775, ZNF786, ZNF800,
ZNF821, ZNF837, ZNHIT1, ZSCAN12, ZSCAN2, ZZZ3

Gene list: NCOR1 26117541 ChIP-Seq K562 Human
Study: PMID:26117541
